# Absent Seminal Vesicle MP:0003642

Organism: Mus musculus
Source: Enrichr library MGI Mammalian Phenotype Level 4 2024
Set type: genes associated with a phenotype
Resource: http://www.informatics.jax.org/

Genes (27):
Kcnh8 Fsd2 Cand1 Ubtf Nucb1 ZNF236 Ar Foxp3 Pole2 Emx2 Fgf10 Lamc1 Chmp2b Wdr11 Dnmbp Clasp1 Aimp1 Nhlh2 Larp1 Egr1 Rpe Gp2 C1qtnf12 Dlg1 Pax2
Kiss1r Tyr
